Compound: PD092200
Species: Homo sapiens
Database: Probes & Drugs

Targets (5):
- KCNH2 (potassium voltage-gated channel subfamily H member 2): cellular pActivity 6.05
- ADRA1A (adrenoceptor alpha 1A): cellular pActivity 8.87
- HTR1A (5-hydroxytryptamine receptor 1A): biochemical pActivity 8.12
- HTR2A (5-hydroxytryptamine receptor 2A): cellular pActivity 11.0
- DRD2 (dopamine receptor D2): cellular pActivity 7.66
